ATP11B (Homo sapiens): relations recorded in curated interaction databases

ATP11B interacts with H2BC21 (IntAct/BioGRID) [PMID 30021884]; HNRNPL (BioGRID) [PMID 28611215]; IFNA21 (IntAct/BioGRID) [PMID 28514442, 33961781]; MSGN1 (IntAct/BioGRID) [PMID 32296183]; RAB11A (BioGRID) [PMID 35271311]; TCF4 (IntAct/BioGRID) [PMID 32296183]; TMEM30A (IntAct/BioGRID) [PMID 21914794, 31571211].
ATP11B is in a complex with TMEM30A (IntAct) [PMID 14681455, 20961850, 25315773, 25947375, 26567335, 27458383 and 2 more].